positive regulation of neuron differentiation
Gallus gallus, Gene Ontology annotations

Any process that activates or increases the frequency, rate or extent of neuron differentiation.

Identifier: GO:0045666
Synonyms: up regulation of neuron differentiation; up-regulation of neuron differentiation; upregulation of neuron differentiation
Parent terms: is a positive regulation of cell differentiation; is a regulation of neuron differentiation
Regulates: positively regulates neuron differentiation
Child terms with annotated genes: positive regulation of mechanoreceptor differentiation (1); positive regulation of photoreceptor cell differentiation (1); positive regulation of amacrine cell differentiation (1); positive regulation of forebrain neuron differentiation (1)
Aspect: biological process
Evidence codes: IBA biological aspect of ancestor; IDA direct assay; IEA electronic annotation; IMP mutant phenotype; ISS sequence or structural similarity

Genes annotated directly (7):
- ZC4H2 (zinc finger C4H2-type containing): involved in, IBA; IEA
- NELL2 (neural EGFL like 2): involved in, IDA PMID:15183717
- TCF12 (transcription factor 12): involved in, ISS
- ZEB1 (zinc finger E-box binding homeobox 1): involved in, IEA; ISS
- BEND6 (BEN domain containing 6): involved in, IEA; IBA
- TCF4 (transcription factor 4): involved in, ISS
- GDPD5 (glycerophosphodiester phosphodiesterase domain containing 5): involved in, IMP PMID:23329048; IBA; IEA

Genes annotated directly: involved in, IEA (22):
- A0A8V0YCN1
- ADRA2B (adrenoceptor alpha 2B)
- ARHGEF2 (Rho/Rac guanine nucleotide exchange factor 2)
- ATOH1 (atonal homolog 1 (Drosophila))
- BRINP1 (BMP/retinoic acid inducible neural specific 1)
- BRINP2 (BMP/retinoic acid inducible neural specific 2)
- BRINP3 (BMP/retinoic acid inducible neural specific 3)
- CPNE1 (copine 1)
- ECT2 (epithelial cell transforming 2)
- FGFR1 (fibroblast growth factor receptor 1)
- HEYL (hes related family bHLH transcription factor with YRPW motif like)
- IMPACT (impact RWD domain protein)
- MMD2 (monocyte to macrophage differentiation associated 2)
- NEUROD1 (neuronal differentiation 1)
- NEUROD2 (neuronal differentiation 2)
- NKX2-5 (NK2 homeobox 5)
- REST (RE1 silencing transcription factor)
- S100B (S100 calcium binding protein B)
- SIN3A (SIN3 transcription regulator family member A)
- SOX11 (SRY-box 11)
- TRIM32 (tripartite motif containing 32)
- VWC2 (von Willebrand factor C domain containing 2)

Further genes annotated to more specific terms (2):
PROX1, DLX2
